Organism: Arabidopsis thaliana
Source: Gene Ontology annotations
Aspect: molecular function
Evidence codes: IDA direct assay

Genes annotated directly (1):
- ABCG14 (ATP-binding cassette 14): enables, IDA PMID:36307987

GO term: cytokinin binding
Binding to a cytokinin, any of a class of adenine-derived compounds that can function in plants as growth regulators.
Identifier: GO:0044373
Parent terms: is a hormone binding
